Organism: Homo sapiens
Source: MSigDB 2026.2.Hs, GO biological process

Members (22):
FTH1, SKI, PEX2, PARP10, NF1, MED25, CDC73, MORC3, CD300A, MYC, B4GALT7, GSTP1, DAB2IP, SFRP1, EMD, LTA, TP53, NLRC3, TRIM32, TP53INP1, PAWR, MIR494

Gene list: GOBP_NEGATIVE_REGULATION_OF_FIBROBLAST_PROLIFERATION
negative regulation of fibroblast proliferation
Exact source: GO:0048147
